# gamma DNA polymerase complex

Organism: Xenopus tropicalis
Source: Gene Ontology annotations
Aspect: cellular component
Evidence codes: IBA biological aspect of ancestor; IEA electronic annotation

A DNA polymerase complex consisting of a large subunit, responsible for the catalytic activities, and a small accessory subunit. Functions in the replication and repair of mitochondrial DNA.

Genes annotated directly (2):
- polg2 (polymerase (DNA directed), gamma 2, accessory subunit): part of, IBA
- polg (polymerase (DNA) gamma, catalytic subunit): part of, IEA; IBA

Identifier: GO:0005760
Parent terms: is a DNA polymerase complex; is a mitochondrial protein-containing complex; part of mitochondrial matrix
